Organism: Caenorhabditis elegans
Source: WormEnrichr library InterPro Domains 2019
Set type: genes whose proteins contain a domain or belong to a family

Genes (17):
hch-1, nas-27, nas-29, toh-1, nas-39, nas-33, dpy-31, sol-1, atrn-1, nas-36, nas-23, nas-31, nas-28, mig-13, nas-37, nas-30, nas-38

Set: CUB domain
